conversion of seryl-tRNAsec to selenocys-tRNAsec
Sus scrofa, Gene Ontology annotations

The modification process that results in the conversion of serine, carried by a specialized tRNA(ser) (which can read a UGA anticodon), to selenocysteine.

Identifier: GO:0001717
Parent terms: is a charged-tRNA amino acid modification
Aspect: biological process
Evidence codes: IEA electronic annotation

Genes annotated directly (1):
- SEPSECS (Sep (O-phosphoserine) tRNA:Sec (selenocysteine) tRNA synthase): involved in, IEA
